Organism: Rattus norvegicus
Source: miEAA, miRWalk GO mature

microRNAs (19):
rno-miR-24-3p rno-miR-9a-5p rno-miR-7a-5p rno-miR-29a-3p rno-miR-497-5p rno-miR-376b-5p rno-let-7d-5p rno-miR-292-5p rno-miR-290 rno-miR-30a-5p rno-miR-134-5p rno-miR-327 rno-miR-29b-3p rno-miR-485-5p rno-miR-29c-3p rno-miR-124-3p rno-miR-30e-5p rno-miR-135b-5p rno-miR-298-5p

microRNA set: GO0008021 synaptic vesicle
